Coloboma Of Optic Disc
Homo sapiens, Harmonizome dataset DisGeNET Gene-Disease Associations

Link: https://www.disgenet.org/browser/0/1/0/C0155299
Set type: disease
Association: gene-disease associations curated from genetic association studies
Measurement: genetic association by data aggregation from genome-wide association and other genetic association studies

Genes (30):
SALL4, KIF26B, ACTB, RPGRIP1L, SMO, FOXE3, TFAP2A, NAA10, PAX2, C2CD3, CD38, SH2B1, TMEM67, FZD5, ODC1, SALL2, ACTG1, BCOR, IGBP1, TMEM216, ELP4, PAX6, ABCB6, NIPBL, SLC25A21,
PMM2, SPINT2, INPP5E, DDX11, CC2D2A
